Pathway: Methylmalonic Aciduria Due to Cobalamin-Related Disorders
Species: Rattus norvegicus
Database: PathWhiz, Enrichment Map gene sets
Identifier: PW000208
Note: members projected from human orthologs

Genes (17):
Bckdha, Ldhal6b, Dld, Echs1, Hibch, Mlycd, Mcee, Dbt, Pccb, Aldh6a1, Acss1, Acadm, Acss3, Acat1, Abat, Acaca, Bckdhb
